regulation of response to nutrient levels
Rattus norvegicus, Gene Ontology annotations

Any process that modulates the frequency, rate or extent of a response to nutrient levels.

Identifier: GO:0032107
Parent terms: is a regulation of response to stimulus
Regulates: regulates response to nutrient levels
Child terms with annotated genes: regulation of nitrogen utilization (3); regulation of response to food (27); negative regulation of response to nutrient levels (20); positive regulation of response to nutrient levels (7); regulation of carbohydrate utilization (1); regulation of vitamin D receptor signaling pathway (9)
Aspect: biological process
Evidence codes: IDA direct assay; IMP mutant phenotype

Genes annotated directly (2):
- Gh1 (growth hormone 1): involved in, IDA PMID:17258692
- Ghr (growth hormone receptor): involved in, IMP PMID:17258692

Further genes annotated to more specific terms (39):
- Ucn (urocortin)
- Snw1 (SNW domain containing 1)
- Kank2 (KN motif and ankyrin repeat domains 2)
- Ghsr (growth hormone secretagogue receptor)
- Gfral (GDNF family receptor alpha like)
- Mtor (mechanistic target of rapamycin kinase)
- Snai2 (snail family transcriptional repressor 2)
- Agrp (agouti related neuropeptide)
- Nenf (neudesin neurotrophic factor)
- Or4m1 (olfactory receptor family 4 subfamily M member 1)
- Npff (neuropeptide FF-amide peptide precursor)
- Vdr (vitamin D receptor)
- Adcy3 (adenylate cyclase 3)
- Gdf15 (growth differentiation factor 15)
- Bbs2 (Bardet-Biedl syndrome 2)
- Ghrl (ghrelin and obestatin prepropeptide)
- Cartpt (CART prepropeptide)
- Prkcg (protein kinase C, gamma)
- Ppara (peroxisome proliferator activated receptor alpha)
- Cck (cholecystokinin)
- Npy (neuropeptide Y)
- Med1 (mediator complex subunit 1)
- Pomc (proopiomelanocortin)
- Mn1 (MN1 proto-oncogene, transcriptional regulator)
- Gcg (glucagon)
- Bax (BCL2 associated X, apoptosis regulator)
- Bcl2 (BCL2, apoptosis regulator)
- Mkks (MKKS centrosomal shuttling protein)
- Oprm1 (opioid receptor, mu 1)
- Pyy (peptide YY)
- Rxra (retinoid X receptor alpha)
- Lep (leptin)
- Bbs4 (Bardet-Biedl syndrome 4)
- Cyp27b1 (cytochrome P450, family 27, subfamily b, polypeptide 1)
- Nucb2 (nucleobindin 2)
- Mc4r (melanocortin 4 receptor)
- Trim24 (tripartite motif-containing 24)
- Gpr45 (G protein-coupled receptor 45)
- Nr1h4 (nuclear receptor subfamily 1, group H, member 4)
